Organism: Homo sapiens
Source: Harmonizome dataset Reactome Pathways 2024
Set type: pathway
Association: protein-pathway associations from curated pathways
Measurement: association by literature curation

Genes (7):
- TRAK2 (trafficking kinesin protein 2)
- MFN2 (mitofusin 2)
- MYO19 (myosin XIX)
- MFN1 (mitofusin 1)
- RAP1GDS1 (Rap1 GTPase-GDP dissociation stimulator 1)
- RHOT2 (ras homolog family member T2)
- TRAK1 (trafficking kinesin protein 1)

Gene set: RHOT2 GTPase cycle
Link: https://reactome.org/PathwayBrowser/#/R-HSA-9013419
